Organism: Homo sapiens
Source: Harmonizome dataset Pathway Commons Protein-Protein Interactions
Set type: interacting protein
Association: protein-protein associations from low-throughput or high-throughput protein-protein interaction data
Measurement: association by data aggregation

Genes (67):
AR, TAB2, GLUL, CREBBP, HNRNPK, HABP4, HMGA2, MBD1, SKIL, TRIM8, SIAH2, ZMIZ2, UBA1, PGR, SMAD2, UBE2I, REX1BD, ZFHX3, RAC1, TBP, SMAD4, RELA, MYB, STAT6, ERBB4,
STAT4, JAK1, SIAH1, PSMC1, TRIM27, OPN1LW, NCOA2, ESR1, UBC, IL6R, CREM, STAT5A, EP300, GEMIN4, LMO4, STAT5B, SIRT1, SREBF2, STAT3, STAT1, PRPF40A, SUMO3, GFI1, HDAC1, ZMIZ1,
SATB1, SUMO2, ESR2, SERPINA10, PPP1CA, ELAVL1, CARHSP1, SMAD3, ATF7IP, MITF, SERBP1, NR3C2, SUMO1, CBS, TRIM32, IL6ST, IL6

Gene list: PIAS3
protein inhibitor of activated STAT, 3. This gene encodes a member of the PIAS [protein inhibitor of activated STAT (signal transducer and activator of transcription)] family of transcriptional modulators. The protein functions as a SUMO (small ubiquitin-like modifier)-E3 ligase which catalyzes the covalent attachment of a SUMO protein to specific target substrates. It directly binds to several transcription factors and either blocks or enhances their activity. Alternatively spliced transcript variants of this gene have been identified, but the full-length nature of some of these variants has not been determined. [provided by RefSeq, Jul 2008] (NCBI Entrez Gene Database, 10401)
Link: http://www.ncbi.nlm.nih.gov/gene/10401
